Organism: Macaca mulatta
Source: Gene Ontology annotations
Aspect: molecular function
Evidence codes: IBA biological aspect of ancestor; IEA electronic annotation; ISS sequence or structural similarity

Genes annotated directly (2):
- ARAF: enables, IBA
- MOS: enables, ISS

Genes annotated directly: enables, IEA (15):
MAP3K14, MAP3K10, LRRK2, MAP3K13, MAP3K3, MAP3K21, MAP3K11, MAP3K8, MAP3K7, MAP3K2, MAP3K9, RAF1, MAP3K12, MAP3K4, MAP3K1

Genes annotated directly: enables, IEA; IBA (4):
MAP3K15, MAP3K20, MAP3K5, MAP3K6

Further genes annotated to more specific terms (2):
RIPK1, RIPK2

GO term: MAP kinase kinase kinase activity
Catalysis of the phosphorylation and activation of a MAP kinase kinase; each MAP kinase kinase can be phosphorylated by any of several MAP kinase kinase kinases.
Identifier: GO:0004709
Synonyms: MAPK/ERK kinase kinase activity; MEKK activity
Parent terms: is a protein serine/threonine kinase activity
Child terms with annotated genes: JUN kinase kinase kinase activity (9)
